Cathepsin B (CTSB)
Therapeutic Target Database, preclinical target

Gene: CTSB
Synonyms: Ctsb; Cathepsins B; Cathepsin-B; Cathepsin B1; CPSB; APPS; APP secretase
Class: Peptidase
EC number: EC 3.4.22.1
Function: Cleaves matrix extracellular phosphoglycoprotein MEPE. Has also been implicated in tumor invasion and metastasis. Thiol protease which is believed to participate in intracellular degradation and turnover of proteins.

Drugs by highest clinical status
Patented: PMID27998201-Compound-11 (inhibitor); PMID27998201-Compound-2 (inhibitor); PMID27998201-Compound-22 (inhibitor); PMID27998201-Compound-13 (inhibitor); Dimethoxybenzylidene-2-thio-imidazole-4-one derivative 1 (inhibitor); PMID27998201-Compound-24 (inhibitor); PMID27998201-Compound-17 (inhibitor); PMID27998201-Compound-9 (inhibitor); PMID27998201-Compound-5 (inhibitor); PMID27998201-Compound-12 (inhibitor)
Preclinical: CA-074Me; SD1002; Z-Phe-Ala-diazomethylketone; SD1003; L-006235-1 (inhibitor)
Investigative: Gold trichloride sodium chloride (inhibitor); PTosyl-Glu(OtBu)-Ala-LeuVSMe (inhibitor); 2-Aminoethanimidic Acid (inhibitor); 3-Amino-4-Oxybenzyl-2-Butanone (inhibitor); 2-Pyridinethiol (inhibitor); Z-Arg-Leu-Val-Agly-Ile-Val-OMe (inhibitor); Diphenylacetic Acid (inhibitor); 3-Methylphenylalanine (inhibitor); Z-Ala-Leu-Nal-Agly-Ile-Val-OMe (inhibitor); Z-Arg-Leu-Val-Agly-Trp-Val-Ala-NH2 (inhibitor); Z-Ala-Leu-lle-Agly-Ile-Val-OMe (inhibitor); Z-Ala-Leu-His-Agly-Ile-Val-OMe (inhibitor); Z-Arg-Leu-Val-Agly-Ile-Val-Trp-NH2 (inhibitor); 1-(phenyl(p-tolyl)methylene)thiosemicarbazide (inhibitor); Z-Ala-Leu-Tyr(Me)-Agly-Ile-Val-OMe (inhibitor); Bis(3-bromophenyl)(4-hydroxy)thiosemicarbazone (inhibitor); Ac-hPhe-Leu-Ala-LeuVSMe (inhibitor); Ac-hPhe-Leu-Phe-LeuVSMe (inhibitor); Z-leu-Val-Agly-Val-OBzl (inhibitor); Z-Ala-Leu-lle-Agly-Ile-Val-NHBzl (inhibitor); Z-Ala-Leu-Phe-Agly-Ile-Val-OMe (inhibitor); [(3-Bromophenyl)-p-tolyl-ketone]thiosemicarbazone (inhibitor); Z-Arg-Leu-Val-Agly-Ala-Gly-NH2 (inhibitor); Cbz-Ile-Leu-Ala-LeuVSMe (inhibitor); Z-Arg-Leu-Val-Agly-Val-Ala-NH2 (inhibitor); Z-Arg-Leu-Val-Agly-Ileu-Val-OMe (inhibitor); Cbz-Ile-t-ButylhomoGlu-Ala-LeuVSMe (inhibitor); (S)-1-benzylcyclopentyl 1-oxohexan-2-ylcarbamate (inhibitor); L-873724 (inhibitor); GNF-PF-5434 (inhibitor)
